Organism: Saccharomyces cerevisiae
Source: YeastEnrichr library Cellular Component AutoRIF
Set type: genes linked to the term through PubMed papers that mention both

Genes (311):
GOS1, MID1, HES1, ERG1, UBI4, SEC11, GET4, SCH9, OST5, SEC31, HFD1, ALG1, ALK1, ZWF1, MMT1, TRL1, OSH2, SFT1, APP1, SBH1, ALG2, TSA2, SEC2, ERG11, ZAP1,
GRX2, ATG23, PEX13, SEC22, NVJ2, INO4, TED1, KEX2, PEX5, YFT2, OSH3, PDR12, DYN1, HEK2, ATG11, SEC62, ATG9, PEX2, YPT32, SEC1, ERV29, SCEI, LCB2, SLX8, PEX4,
SEC66, RSP5, PEX3, SLT2, MID2, DPP1, SPO7, CNE1, SLG1, SEC61, IME4, CHO1, MGA2, PEX11, ATG2, GDH1, YPT6, FIR1, FAS2, PEX17, MSC2, CHS3, SEC72, HSP104, PEX27,
ERG28, SSK22, SEC23, STI1, BET1, PEX15, GRX7, GPI16, MIA40, OSH7, AEP1, SNX4, FUN14, MDM10, DER1, DJP1, EXP1, OM45, EXG1, AIM19, PEX19, PET20, GAB1, GEM1, ATG39,
SIR1, GET1, PHS1, SIL1, OST3, CHS7, GET3, STT3, PMT2, SAC1, SEC16, ERV25, SSM4, MYO3, RIM101, SEC9, UBX2, FIT2, LPP1, GEP4, ROQ1, POM152, ACB1, MDM34, KIN2,
CUE1, ZRG17, YPK9, DOM34, TSA1, SBH2, SSA1, DGK1, ERG4, DFM1, ERD2, OPI3, LNP1, UBR1, DEG1, EMP47, MRM1, SHP1, CTT1, MF(ALPHA)1, MDM12, HRD1, ALG11, ATG20, SED5,
IST2, OSH6, MYO5, GAA1, PAH1, VPS8, ERG9, GPI8, ERO1, LCB1, DPL1, SNC2, MMT2, USO1, OLI1, SCS3, PEX8, ERV46, SLX5, OXA1, PEX25, OPI1, GRX6, SSK2, TVP38,
YOP1, ATG32, ERD1, HMLALPHA2, TUL1, HSP82, NDT80, STE11, ECM7, VOA1, LHS1, IRE1, PEX12, YEH1, STE24, KES1, SUP35, ERV1, CRD1, OST1, SPF1, MPS3, SEI1, NEM1, SNC1,
GPI17, LAM4, ICP55, BOS1, TSC3, SPT23, ATG27, SEC4, ERG29, RAS2, YPT1, ALG3, KIN1, STE2, LAM6, MRX9, EMP24, NHA1, YEH2, TAM41, INP1, PMA1, ATG18, PSG1, WBP1,
EMP46, ATG1, ELO1, ERG7, ARF1, SFT2, PEX22, HIS4, SWP1, HOG1, DHH1, ERV14, GRE1, IME2, PEX34, TCB3, GLC7, GEA1, SEC12, CDC1, ACT1, LCB4, DGA1, GCS1, ATG40,
AIM14, RIM21, MCA1, YIF1, UBC7, CRG1, PEX31, YIP1, PIB1, GPA1, TGL1, CNB1, PLN1, INO2, SUP45, HSP42, YOR1, EMC2, KAR2, NMA111, SKT5, PRP2, SEC24, ATG8, HSC82,
SCS2, BRO1, SER1, SEC13, STL1, SSO1, HSP12, CMD1, ASI1, PUS9, ISC1, SAR1, CDC48, PEX30, GLO3, YDJ1, ASI3, PDR5, QDR2, CCH1, RER1, EXO70, SEY1, ERG25, SEC63,
HSP60, YFH1, VPS13, TEF1, PDI1, YSP2, PRP3, MATALPHA2, ALG13, HAC1, OLE1

Gene list: endoplasmic reticulum
